Organism: Drosophila melanogaster
Source: FlyEnrichr library KEGG 2019
Set type: genes taking part in a curated pathway

Genes (15):
CG15117, Ids, Sgsh, Hgsnat, CG30059, betaGlu, Gal, Naglu, Idua, CG18278, Ect3, Hexo1, CG7402, Hexo2, CG8646

Gene set: Glycosaminoglycan degradation
